microRNA set: GO0043569 negative regulation of insulin like growth factor receptor signaling pathway
Species: Homo sapiens
Database: miEAA, miRWalk GO mature

microRNAs (14):
hsa-miR-326, hsa-miR-92a-3p, hsa-miR-331-3p, hsa-miR-27b-3p, hsa-miR-335-5p, hsa-miR-26b-5p, hsa-miR-140-5p, hsa-miR-17-5p, hsa-miR-215-5p, hsa-let-7b-5p, hsa-miR-671-5p, hsa-miR-184, hsa-miR-205-5p, hsa-miR-192-5p
